Organism: Homo sapiens
Source: Probes & Drugs

Targets (4):
- TGR: biochemical pActivity 4.8
- CAWG_05553: cellular pActivity 5.67
- CLK1 (CDC like kinase 1): biochemical pActivity 5.63
- DYRK1A (dual specificity tyrosine phosphorylation regulated kinase 1A): biochemical pActivity 5.45

Compound: PD231173
